# Bile duct cell, Bile duct

Organism: Mus musculus
Source: CellMarker 2.0
Tissue: Bile duct
Condition: normal

Marker genes (2):
- PanCK: experiment (PMID 31080135)
- DBA: experiment (PMID 31080135)

Papers: YAP, but Not RSPO-LGR4/5, Signaling in Biliary Epithelial Cells Promotes a Ductular Reaction in Response to Liver Injury. Cell stem cell 2019 (PMID 31080135)
